Organism: Homo sapiens
Source: miEAA, miRWalk Diseases mature

microRNAs (13):
- hsa-miR-10a-5p
- hsa-miR-146a-5p
- hsa-miR-155-5p
- hsa-miR-181a-5p
- hsa-miR-195-5p
- hsa-miR-21-5p
- hsa-miR-216a-5p
- hsa-miR-217-5p
- hsa-miR-26a-5p
- hsa-miR-29a-3p
- hsa-miR-34a-5p
- hsa-miR-616-3p
- hsa-miR-638

microRNA set: Atherosclerosis
